spindle midzone
Aspergillus nidulans FGSC A4, Gene Ontology annotations

The area in the center of the spindle where the spindle microtubules from opposite poles overlap.

Identifier: GO:0051233
Synonyms: central spindle; spindle equator
Parent terms: is a cellular anatomical structure; part of spindle
Child terms with annotated genes: mitotic spindle midzone (9); meiotic spindle midzone (1)
Aspect: cellular component
Evidence codes: IBA biological aspect of ancestor; IDA direct assay; IEA electronic annotation

Genes annotated directly (6):
- ANIA_05815 (aurora family serine/threonine-protein kinase): is active in, IBA | located in, IEA
- kipA (protein kipA): located in, IDA PMID:15563609; IDA PMID:21392133
- eb1 (microtubule-binding protein BIM1): is active in, IBA | located in, IEA
- ANIA_00715 (survivin): is active in, IBA
- ANIA_07578 (uncharacterized protein): is active in, IBA
- ANIA_02886 (protein katA): located in, IDA PMID:21392133

Further genes annotated to more specific terms (8):
ANIA_00906, ANIA_00926, ANIA_01398, ANIA_02128, cdcA, kipB, rpn8, stu1
